Organism: Mus musculus
Source: miEAA, GO Annotations indirect mature

microRNAs (43):
- mmu-miR-133a-3p
- mmu-miR-136-5p
- mmu-miR-143-3p
- mmu-miR-149-5p
- mmu-miR-15a-5p
- mmu-miR-181a-5p
- mmu-miR-18a-5p
- mmu-miR-1903
- mmu-miR-190a-5p
- mmu-miR-19b-3p
- mmu-miR-1a-3p
- mmu-miR-24-3p
- mmu-miR-29a-3p
- mmu-miR-29b-3p
- mmu-miR-301b-3p
- mmu-miR-3065-5p
- mmu-miR-3090-5p
- mmu-miR-324-3p
- mmu-miR-329-3p
- mmu-miR-340-5p
- mmu-miR-342-3p
- mmu-miR-344d-3p
- mmu-miR-344e-3p
- mmu-miR-346-3p
- mmu-miR-3473c
- mmu-miR-34b-5p
- mmu-miR-362-3p
- mmu-miR-362-5p
- mmu-miR-377-3p
- mmu-miR-410-3p
- mmu-miR-421-3p
- mmu-miR-425-5p
- mmu-miR-451a
- mmu-miR-466i-3p
- mmu-miR-466l-3p
- mmu-miR-494-3p
- mmu-miR-541-5p
- mmu-miR-598-3p
- mmu-miR-743a-3p
- mmu-miR-743b-3p
- mmu-miR-758-3p
- mmu-miR-7b-5p
- mmu-miR-9-5p

microRNA set: type B pancreatic cell proliferation (GO:0044342)
